Gene list: PMC7263639-pgen.1008796.s012.xlsx-S4A Table Female-biased up-Unnamed 12
Species: Homo sapiens
Database: Enrichr library Rummagene signatures
Study: PMC7263639
Set type: gene sets mined from supplementary tables of open-access papers
Resource: https://rummagene.com/

Labelled up (28):
PNPT1 NR5A2 IL27 CEBPA IFNG LGR4 CTNNB1 IGF1 TNF PPARGC1A VCAN MED1 IKBKB LEP CXCL12 OSM IL17A IKBKG PARP1 TRIM24 IFNB1 CHUK STAT3 LGR5 NFKBIA
AGT STAT5B PIK3CG
